# regulation of generation of precursor metabolites and energy

Organism: Homo sapiens
Source: Gene Ontology annotations
Aspect: biological process
Evidence codes: IDA direct assay

Any process that modulates the frequency, rate or extent of the chemical reactions and pathways resulting in the formation of precursor metabolites, substances from which energy is derived, and the processes involved in the liberation of energy from these substances.

Genes annotated directly (3):
- RBPJ (recombination signal binding protein for immunoglobulin kappa J region): involved in, IDA PMID:23303788
- CXXC5 (CXXC finger protein 5): involved in, IDA PMID:23303788
- CHCHD2 (coiled-coil-helix-coiled-coil-helix domain containing 2): involved in, IDA PMID:23303788

Further genes annotated to more specific terms (125):
PPP1R3E, PRKAG2, IDE, GSK3B, JMJD8, NCOR1, OGT, PPP1R3G, SRC, SORBS1, ABCD1, CCNB1, SLC2A6, PFKFB2, OAS1, IL10RB, ZBTB20, HDAC4, ACTN3, PPP1R3A, SIRT3, EPM2AIP1, IFNG, PARK7, INSR,
SNCA, PPP1R3B, AK4, ZBTB7A, GRB10, IRS1, PPP2CA, PRKAA1, APP, VCP, PPARA, SHMT2, PTH, INPP5K, INS, IRS2, EP300, GSK3A, GAPDHS, TIGAR, EIF6, PPIF, PRKAG3, FLCN, MACROH2A1,
TRAP1, SLC4A4, GCKR, PSEN1, TRIM63, PHKA1, IFNAR1, PFKFB3, MLDHR, IFNLR1, MLXIPL, ENPP1, ARL2, CBFA2T3, IGF2, SLC35A4, RPTOR, GCK, ADCY10, STING1, FBP1, CDK1, PRKAG1, TEFM, PRKAA2,
DYRK2, PFKFB4, KHK, ALDOB, PRDM16, SIRT6, ARNT, MIR15B, NOP53, PASK, IGF1, MIR195, PPP1R3D, MIR210, PNPT1, AKT1, PRELID1, MTOR, UCHL1, TNF, OPN3, STARD7, PRXL2C, P2RX7, ATP7A,
COXFA4L2, GIT1, TP53, TRPV4, PPP1CA, PFKFB1, NUPR1, PINK1, SELENOS, SLC25A33, PHKG2, MIR1271, UQCC2, NOS2, PRKACA, ETFRF1, AKT2, MLST8, PPP1R3F, GHITM, RHOA, ISCU, PPP1R3C, HIF1A, IL4

Identifier: GO:0043467
Parent terms: is a regulation of metabolic process
Regulates: regulates generation of precursor metabolites and energy
Child terms with annotated genes: regulation of glycolytic process (52); regulation of pentose-phosphate shunt (6); regulation of cellular respiration (43); regulation of fermentation (2); regulation of glycogen metabolic process (35); regulation of mitochondrial ATP synthesis coupled electron transport (7)
